GO term: meiotic spindle formation (spindle phase two)
Species: Candida albicans SC5314
Database: Gene Ontology annotations
Description: The spindle organization process in which the spindle is maintained at a constant length during meiotic metaphase.
Identifier: GO:0140642
Parent terms: is a meiotic spindle assembly
Aspect: biological process
Evidence codes: IEA electronic annotation

Genes annotated directly (1):
- KAR3 (Kar3p): acts upstream of or within, IEA
